Organism: Danio rerio
Source: Alliance of Genome Resources disease annotations
Evidence codes: IEA electronic annotation

Associated genes (1):
- alpl (alkaline phosphatase, biomineralization associated): implicated via orthology, IEA based on ALPL (Hsa), Alpl (Mmu)

Disease: childhood hypophosphatasia
A hypophosphatasia that has material basis in an autosomal recessive mutation of the ALPL gene on chromosome 1p36.12.
Identifier: DOID:0110915
Synonyms: hypophospatasia, childhood
Parent terms: is a hypophosphatasia
